microRNA set: carbohydrate kinase activity (GO:0019200)
Species: Mus musculus
Database: miEAA, GO Annotations indirect mature

microRNAs (12):
mmu-miR-15a-5p, mmu-miR-15b-5p, mmu-miR-16-5p, mmu-miR-1906, mmu-miR-1907, mmu-miR-195a-5p, mmu-miR-24-3p, mmu-miR-3106-5p, mmu-miR-322-5p, mmu-miR-497a-5p, mmu-miR-5110, mmu-miR-677-5p
